Gene set: protein transport along microtubule (GO:0098840)
Species: Caenorhabditis elegans
Database: WormEnrichr library GO Biological Process 2018
Set type: genes annotated to a Gene Ontology biological process

Genes (17):
arl-13 bbs-8 che-11 che-13 dyf-1 dyf-11 dyf-2 dyf-5 dyf-6 F52B5.2 ift-20 ift-74 ift-81 ifta-1 osm-12 osm-3 osm-6
